Relations of Homo sapiens MKRN4P in MSigDB transcription factor motif sets, through Pathway Commons

MKRN4P has its expression controlled by AR; BACH2; ELK1; FOXO4; GCM1; LMO2; MAZ; MEIS1; REPIN1; TAL1; TCF3; ZBTB18.